Disease: familial atrial fibrillation 9
Species: Rattus norvegicus
Database: Rat Genome Database disease ontology annotations
Description: A familial atrial fibrillation that has material basis in heterozygous mutation in the KCNJ2 gene on chromosome 17q24.3.
Identifier: DOID:0061377
Synonyms: ATFB9
Parent terms: is a familial atrial fibrillation; is a autosomal dominant disease
Evidence codes: ISO sequence orthology

Genes annotated directly (1):
- Kcnj2 (potassium inwardly-rectifying channel, subfamily J, member 2): ISO from OMIM; ISO from ClinVar PMID:11371347
